Craniofacial Abnormalities
Rattus norvegicus, Rat Genome Database disease ontology annotations

Congenital structural deformities, malformations, or other abnormalities of the cranium and facial bones.

Identifier: DOID:9008731
Synonyms: Craniofacial Abnormality
Parent terms: is a Musculoskeletal Abnormalities
Child terms with annotated genes: Loeys-Dietz syndrome (12); Costello syndrome (8); Donohue syndrome (1); Birk-Barel syndrome (2); Marshall-Smith syndrome (1); Fontaine progeroid syndrome (1); DNA ligase IV deficiency (1); 3MC syndrome (5); Baraitser-Winter syndrome (2); Van Maldergem syndrome (3); Robinow syndrome (10); oculodentodigital dysplasia (2); Hennekam syndrome (3); chromosome 17q11.2 deletion syndrome (2); chromosome 2p16.1-p15 deletion syndrome (1); Desbuquois dysplasia (2); Goldberg-Shprintzen syndrome (3); Ritscher-Schinzel syndrome (5); fetal encasement syndrome (1); Prieto syndrome (1); hypotonia-cystinuria syndrome (4); White-Sutton syndrome (3); craniolenticulosutural dysplasia (3); Hengel-Maroofian-Schols syndrome (1); diphthamide deficiency syndrome 1 (1); Schinzel-Giedion syndrome (1); impaired intellectual development and distinctive facial features with or without cardiac defects (2); ICHAD syndrome (1); Tayoun-Maawali syndrome (1); craniodiaphyseal dysplasia (3); Worth syndrome (1); Sweeney-Cox syndrome (1); Larsen-like syndrome B3GAT3 type (3); Klippel-Feil syndrome 4 (1); Kleefstra syndrome (14); cerebrooculofacioskeletal syndrome 2 (1); cerebrooculofacioskeletal syndrome 4 (1); syndromic X-linked intellectual disorder Lujan-Fryns-type (1); frontonasal dysplasia (6); congenital limbs-face contractures-hypotonia-developmental delay syndrome (2); Teebi hypertelorism syndrome (3); DeSanto-Shinawi syndrome (1); mandibuloacral dysplasia type B lipodystrophy (1); immunodeficiency-centromeric instability-facial anomalies syndrome (4); Riddle syndrome (1); Axenfeld-Rieger syndrome type 1 (2); CODAS syndrome (1); craniofacial-deafness-hand syndrome (1); Floating-Harbor syndrome (2); combined oxidative phosphorylation deficiency 2 (1); Marshall syndrome (1); trichodontoosseous syndrome (1); Temtamy syndrome (1); DOORS syndrome (4); Schaaf-Yang syndrome (2); geleophysic dysplasia (3); otopalatodigital syndrome spectrum disorder (4); Mullegama-Klein-Martinez syndrome (1); midface hypoplasia, hearing impairment, elliptocytosis, and nephrocalcinosis (1); linear skin defects with multiple congenital anomalies 2 (1)
Further genes annotated only to more specific terms: 1473
Evidence codes: ISO sequence orthology

Genes annotated directly (156):
- Actb: ISO from CTD PMID:22366783
- Actg1: ISO from CTD PMID:22366783
- Ahr: ISO from CTD PMID:36093370
- Alx1: ISO from CTD PMID:9847249
- Alx4: ISO from CTD PMID:9847249
- Ankh: ISO from CTD PMID:18027777
- Anxa1: ISO from CTD PMID:17405164
- Apaf1: ISO from CTD PMID:9753320
- Atp6ap2: ISO from CTD PMID:16759393
- Atrx: ISO from CTD PMID:19291773
- B3gat3: ISO from CTD PMID:16759393
- B4galt7: ISO from CTD PMID:16759393
- Bmpr1a: ISO from CTD PMID:15804571
- Bmpr1b: ISO from CTD PMID:15804571
- Bnc2: ISO from CTD PMID:19706529
- Chst14: ISO from CTD PMID:20842734
- Cntn4: ISO from CTD PMID:15106122
- Col11a1: ISO from CTD PMID:19638309
- Col11a2: ISO from CTD PMID:16637051
- Col2a1: ISO from CTD PMID:15562585
- Colec11: ISO from CTD PMID:21258343
- Csnk1a1: ISO from CTD PMID:16759393
- Ctnnb1: ISO from CTD PMID:11262227
- Dcaf7: ISO from CTD PMID:16759393
- Dll3 (delta like canonical Notch ligand 3): ISO from CTD PMID:17849441
- Dlx1: ISO from CTD PMID:9187081
- Dlx2: ISO from CTD PMID:9187081
- Dlx5: ISO from CTD PMID:10433909
- Dlx6: ISO from CTD PMID:14666512
- Dnmt3a: ISO from CTD PMID:24614070
- Dnmt3b: ISO from CTD PMID:17908720
- Ece1: ISO from CTD PMID:9449665
- Edn1: ISO from CTD PMID:10100047; ISO PMID:8152482
- Ednra: ISO from CTD PMID:17294360
- Egfr: ISO from CTD PMID:10319864
- Ep300 (EP300 lysine acetyltransferase): ISO from CTD PMID:26921506
- Ercc6: ISO from CTD PMID:18628313
- Erf: ISO from CTD PMID:23354439
- Ets2: ISO from CTD PMID:19764029
- Eya1: ISO from CTD PMID:10471511
- Fadd: ISO from CTD PMID:17656375
- Fgd1: ISO from CTD PMID:7954831
- Fgf3: ISO from CTD PMID:17656375
- Fgf8: ISO from CTD PMID:16720880
- Fgfr1: ISO from CTD PMID:12514106; ISO PMID:21538817
- Fgfr2: ISO from CTD PMID:10631169; ISO PMID:21538817
- Fmr1 (fragile X messenger ribonucleoprotein 1): ISO from CTD PMID:17065172
- Folr1: ISO from CTD PMID:15800851
- Foxc2: ISO from CTD PMID:9106663
- Foxi1: ISO from CTD PMID:16759393
- Foxp2: ISO from CTD PMID:17033973
- Frem1: ISO PMID:23536828
- Fzd4: ISO from CTD PMID:17103440
- Gabrb3: ISO from CTD PMID:15878204
- Gata2: ISO from CTD PMID:20707411
- Gna11: ISO PMID:9687499
- Gnaq (G protein subunit alpha q): ISO from CTD PMID:9687499; ISO PMID:9687499
- Gp1bb: ISO from CTD PMID:15213848
- Gpc4: ISO from CTD PMID:16759393
- Gpc6: ISO from CTD PMID:19481194
- Gsc: ISO from CTD PMID:10433910
- Gtf2ird1: ISO from CTD PMID:20007321
- Hapln1: ISO from CTD PMID:9988279
- Hmx1: ISO from CTD PMID:19379485
- Hoxa1: ISO from CTD PMID:10529420
- Hoxa3: ISO from CTD PMID:1673020
- Hoxb1: ISO from CTD PMID:10529420
- Hspg2: ISO from CTD PMID:10545953
- Idh2: ISO from CTD PMID:27469509
- Irf6 (interferon regulatory factor 6): ISO from CTD PMID:17041601
- Irx5: ISO from CTD PMID:22581230
- Itgb1bp1: ISO from CTD PMID:17567669
- Jag2: ISO from CTD PMID:9531541
- Kansl1: ISO from CTD PMID:22544363
- Kiaa0586: ISO from CTD PMID:15554946
- Kif3a: ISO from CTD PMID:17698054
- Letm1: ISO from CTD PMID:14706454
- Lmna: ISO from CTD PMID:15726408
- Lpar1: ISO from CTD PMID:11087877
- Lrp2: ISO from CTD PMID:17632512
- Ltbp3: ISO from CTD PMID:11790802
- Masp1: ISO from CTD PMID:21258343
- Mbtps1 (membrane-bound transcription factor peptidase, site 1): ISO from CTD PMID:16759393
- Mecp2: ISO from CTD PMID:19559301
- Mmp13: ISO from CTD PMID:17728286
- Mmp2: ISO from CTD PMID:17400654
- Mnt: ISO from CTD PMID:15028671
- Msl3: ISO from CTD PMID:30224647
- Msx1: ISO from CTD PMID:12163415
- Msx2 (msh homeobox 2): ISO PMID:10742103; ISO from CTD PMID:9147639
- Mthfd1l: ISO PMID:23267094
- Ndst1: ISO from CTD PMID:16020517
- Nipbl: ISO from CTD PMID:19763162
- Notch1: ISO from CTD PMID:17849441
- Nrxn1: ISO from CTD PMID:18057082
- Pax3: ISO from CTD PMID:14556253
- Pax6: ISO from CTD PMID:7559133
- Pbx4: ISO from CTD PMID:16759393
- Pdgfra: ISO from CTD PMID:11023856
- Phex: ISO from CTD PMID:1962291
- Pitx2: ISO from CTD PMID:10499585
- Prkra: ISO from CTD PMID:22194846
- Ptch1: ISO from CTD PMID:16405370
- Pten: ISO from CTD PMID:14574156
- Rad23b: ISO from CTD PMID:11809813
- Rai1: ISO from CTD PMID:19116176
- Rax: ISO from CTD PMID:15789424
- Rcan1 (regulator of calcineurin 1): ISO from CTD PMID:15906378
- Rdh10: ISO from CTD PMID:27793605
- Rhoa: ISO from CTD PMID:31570889
- Runx2 (RUNX family transcription factor 2): ISO from CTD PMID:14688224
- Ryk: ISO from CTD PMID:10932185
- Sack1h: ISO from CTD PMID:19407157
- Sall3: ISO from CTD PMID:15282310
- Sall4 (spalt-like transcription factor 4): ISO from CTD PMID:16402211
- Satb2: ISO from CTD PMID:16960803
- Sec61a1: ISO from CTD PMID:16759393
- Setbp1: ISO from CTD PMID:20436468
- Sh3pxd2b: ISO from CTD PMID:19669234
- Sim2 (SIM bHLH transcription factor 2): ISO from CTD PMID:12203729
- Sin3a: ISO from CTD PMID:27399968
- Six1: ISO from CTD PMID:12834866
- Ski: ISO from CTD PMID:9284043
- Slc26a2: ISO from CTD PMID:18925670
- Slc35d1: ISO from CTD PMID:16759393
- Smad2: ISO from CTD PMID:15183723
- Smad3: ISO from CTD PMID:15183723
- Smad4: ISO from CTD PMID:22158539
- Sox9: ISO from CTD PMID:11807034
- Spry2: ISO from CTD PMID:17576140
- Srp68: ISO from CTD PMID:16759393
- Stra6: ISO from CTD PMID:18316031
- Surf1: ISO from CTD PMID:16765830
- Tbce: ISO from CTD PMID:12389028
- Tbx1: ISO from CTD PMID:15190012
- Tbx15: ISO from CTD PMID:19068278
- Tcf4: ISO from CTD PMID:17436254
- Tcof1: ISO from CTD PMID:16938878
- Tfap2a: ISO from CTD PMID:14534133
- Tfap2b: ISO from CTD PMID:10802654
- Tgfb2: ISO from CTD PMID:9217007
- Tgfbr2: ISO from CTD PMID:16368934
- Thrb: ISO from CTD PMID:10660344
- Tmco1 (transmembrane and coiled-coil domains 1): ISO from CTD PMID:20018682
- Tp53: ISO from CTD PMID:9493073
- Tp63: ISO from CTD PMID:10227294
- Trim37 (tripartite motif-containing 37): ISO from CTD PMID:14757854
- Trps1 (transcriptional repressor GATA binding 1): ISO from CTD PMID:11708946
- Ube3a: ISO from CTD PMID:15878204
- Ufd1: ISO from CTD PMID:10024240
- Unc45b: ISO from CTD PMID:17189627
- Uxs1: ISO from CTD PMID:16759393
- Vsx1: ISO from CTD PMID:15051220
- Zic3 (Zic family zinc finger 3): ISO from CTD PMID:17127413
- Zic5: ISO from CTD PMID:15136147
- Zmpste24: ISO from CTD PMID:17152860
